GO term: histone H3K14ac reader activity
Species: Drosophila melanogaster
Database: Gene Ontology annotations
Description: A histone reader that recognizes a histone H3 acetylated at lysine 14.
Identifier: GO:0140015
Parent terms: is a histone H3 reader activity
Aspect: molecular function
Evidence codes: ISS sequence or structural similarity

Genes annotated directly (1):
- Zmynd8 (Zinc finger MYND-type containing 8): enables, ISS
